Structure: ghrelin secreting cell
Species: Danio rerio
Database: Alliance of Genome Resources curated wild-type expression
Description: A cell that secretes ghrelin, the peptide hormone that stimulates hunger.
Identifier: ZFA:0005599
Parent terms: is a peptide hormone secreting cell
Child terms with annotated genes: pancreatic epsilon cell (6)
Aspect: zebrafish anatomy

Genes expressed here (4):
- gcga (glucagon a): (Pharyngula:Prim-15, RNA in situ) PMID:23244389
- arxa (aristaless related homeobox a): (Pharyngula:Prim-5, RNA in situ) PMID:23244389; (Pharyngula:Prim-15, RNA in situ) PMID:23244389
- pax4 (paired box 4): (Pharyngula:Prim-15, RNA in situ) PMID:23244389; (Pharyngula:Prim-5, RNA in situ) PMID:23244389
- ghrl (ghrelin and obestatin prepropeptide): (Pharyngula:Prim-15, RNA in situ) PMID:23244389; (Pharyngula:Prim-15, RNA in situ) PMID:20122912; 1 more

Further genes annotated to more specific terms (2):
mboat4, scinlb
